Organism: Rattus norvegicus
Source: Alliance of Genome Resources disease annotations
Evidence codes: IEA electronic annotation

Associated genes (1):
- Clrn1 (clarin 1): implicated via orthology, IEA based on Clrn1 (Mmu)

Further genes annotated to more specific terms (3):
Hars2 Zmat2 Hars1

Disease: Usher syndrome type 3
An Usher syndrome characterized by progressive hearing loss typically beginning in late childhood, variable vestibular dysfunction and onset of retinitis pigmentosa by the second decade of life.
Identifier: DOID:0110828
Synonyms: USH3; Usher Syndrome, Type III
Parent terms: is a Usher syndrome
Child terms with annotated genes: Usher syndrome type 3A (1); Usher syndrome type 3B (3)
